Structure: intercostal vein
Species: Mus musculus
Database: Alliance of Genome Resources curated wild-type expression
Identifier: EMAPA:18762
Parent terms: is a vein
Aspect: anatomical structure

Genes expressed here (3):
- Abcc6 (ATP-binding cassette, sub-family C member 6): (TS27, RNA in situ) PMID:15900406; (TS27, immunohistochemistry) PMID:15900406
- Efnb2 (ephrin B2): (TS22, knock-in reporter) PMID:22354871
- Eln (elastin): (TS27, RNA in situ) PMID:15900406
